Phenotype: polyphosphate absent from cell
Species: Schizosaccharomyces pombe
Database: PomBase single-locus phenotype annotations
Description: A cell phenotype observed in the vegetative growth phase of the life cycle in which the amount of polyphosphate measured in a cell is too low to detect.
Identifier: FYPO:0007820
Synonyms: polyphosphate absent from cell during vegetative growth
Parent terms: is a substance absent from cell during vegetative growth

Genes whose perturbation gives this phenotype (2):
- vtc2 (polyphosphate synthetase): vtc2delta (deletion, Substance quantification) PMID:34147496
- vtc4 (transporter chaperone complex subunit vtc4): vtc4delta (deletion, Substance quantification) PMID:34147496; vtc4delta (deletion, gel electrophoresis) PMID:35012333; vtc4-R262A,R264A (amino_acid_mutation, Not assayed or wild type, gel electrophoresis) PMID:35012333
